GO term: response to salt stress
Species: Saccharomyces cerevisiae S288C
Database: Gene Ontology annotations
Description: Any process that results in a change in state or activity of a cell or an organism (in terms of movement, secretion, enzyme production, gene expression, etc.) as a result of a stimulus indicating an increase or decrease in the concentration of salt (particularly but not exclusively sodium and chloride ions) in the environment.
Identifier: GO:0009651
Synonyms: response to ionic osmotic stress; salinity response
Parent terms: is a response to osmotic stress
Child terms with annotated genes: hyperosmotic salinity response (6); cellular response to salt stress (9)
Aspect: biological process
Evidence codes: IBA biological aspect of ancestor; IDA direct assay; IEA electronic annotation; IGI genetic interaction; IMP mutant phenotype; IPI physical interaction

Genes annotated directly (14):
- BZZ1 (Bzz1p): involved in, IGI with MYO5 PMID:12391157; IPI with MYO5 PMID:12391157
- ENA1 (Na(+)/Li(+)-exporting P-type ATPase ENA1): involved in, IGI with GLN3 PMID:11457832; IGI with GAT1 PMID:11457832; IMP PMID:7664728; IDA PMID:8612770
- WHI2 (Whi2p): involved in, IMP PMID:12090248
- NST1 (Nst1p): involved in, IMP PMID:11816027
- HAL1 (Hal1p): involved in, IMP PMID:1505513
- MYO5 (myosin 5): involved in, IGI with BZZ1 PMID:12391157; IPI with BZZ1 PMID:12391157
- STD1 (Std1p): involved in, IMP PMID:9725828
- ALD6 (aldehyde dehydrogenase (NADP(+)) ALD6): involved in, IMP PMID:15146068
- PSR2 (putative phosphatase): involved in, IGI with PSR1 PMID:12090248; IEA
- PSR1 (phosphatase): involved in, IGI with PSR2 PMID:12090248; IEA
- HAL9 (Hal9p): involved in, IMP PMID:9559673
- TCO89 (Tco89p): involved in, IMP PMID:17298473
- HSP42 (heat shock protein HSP42): involved in, IBA
- SIS2 (phosphopantothenoylcysteine decarboxylase complex subunit SIS2): involved in, IMP PMID:9636153

Further genes annotated to more specific terms (11):
CDC55, CIN5, CRZ1, FRT1, FRT2, GUP2, MET22, MSN1, ROX1, TTI2, USV1
